Organism: Caenorhabditis elegans
Source: Gene Ontology annotations
Aspect: biological process
Evidence codes: NAS non-traceable author statement

Genes annotated directly (3):
- arr-1 (Beta-arrestin arr-1): involved in, NAS PMID:20207731
- daf-18 (Phosphatidylinositol 3,4,5-trisphosphate 3-phosphatase and dual-specificity protein phosphatase daf-18): involved in, NAS PMID:20207731
- mpz-1 (PDZ domain-containing protein): involved in, NAS PMID:20207731

Complexes and other annotated entities (1):
- arr-1-mpz-1-daf-18 complex: involved in, NAS PMID:20207731

GO term: positive regulation of insulin receptor signaling pathway
Any process that increases the frequency, rate or extent of insulin receptor signaling.
Identifier: GO:0046628
Synonyms: positive regulation of insulin receptor signalling pathway; up regulation of insulin receptor signaling pathway; up-regulation of insulin receptor signaling pathway; upregulation of insulin receptor signaling pathway
Parent terms: is a positive regulation of signal transduction; is a regulation of insulin receptor signaling pathway; is a positive regulation of cellular response to insulin stimulus
Regulates: positively regulates insulin receptor signaling pathway
